# third cranial nerve disease

Organism: Homo sapiens
Source: Harmonizome dataset DISEASES Text-mining Gene-Disease Association Evidence Scores
Set type: disease
Association: gene-disease associations from automated text-mining of biomedical literature
Measurement: association by text-mining

Genes (7):
ARHGEF1, PNMA2, CAMP, AVP, MBP, SMUG1, AFP
